Organism: Gallus gallus
Source: Gene Ontology annotations
Aspect: biological process
Evidence codes: IEA electronic annotation

Genes annotated directly (1):
- KCNQ1 (potassium voltage-gated channel subfamily Q member 1): involved in, IEA

Further genes annotated to more specific terms (11):
- A0A8V0Z118
- BLOC1S6 (biogenesis of lysosomal organelles complex 1 subunit 6)
- BTBD9 (BTB domain containing 9)
- HCRTR2 (hypocretin receptor 2)
- ID2 (inhibitor of DNA binding 2, HLH protein)
- KCND2 (potassium voltage-gated channel subfamily D member 2)
- MC3R (melanocortin 3 receptor)
- NCOA2 (nuclear receptor coactivator 2)
- NR1D2 (nuclear receptor subfamily 1 group D member 2)
- PLN (phospholamban)
- USP2 (ubiquitin specific peptidase 2)

GO term: rhythmic behavior
The specific behavior of an organism that recur with measured regularity.
Identifier: GO:0007622
Synonyms: rhythmic behavioral response to stimulus; rhythmic behaviour; rhythmic behavioural response to stimulus
Parent terms: is a behavior
Child terms with annotated genes: circadian behavior (11)
